Organism: Homo sapiens
Source: miEAA, miRTarBase mature

microRNAs (6):
- hsa-miR-320a-3p
- hsa-miR-877-3p
- hsa-miR-7-5p
- hsa-miR-615-3p
- hsa-miR-9-3p
- hsa-miR-8084

microRNA set: SDHC
